HLCS
Homo sapiens, Harmonizome dataset NURSA Protein-Protein Interactions

holocarboxylase synthetase (biotin-(proprionyl-CoA-carboxylase (ATP-hydrolysing)) ligase). This gene encodes an enzyme that catalyzes the binding of biotin to carboxylases and histones. The protein plays an important role in gluconeogenesis, fatty acid synthesis and branched chain amino acid catabolism. Defects in this gene are the cause of holocarboxylase synthetase deficiency. Multiple alternatively spliced variants, encoding the same protein, have been identified.[provided by RefSeq, Jun 2011] (NCBI Entrez Gene Database, 3141)

Link: http://www.ncbi.nlm.nih.gov/gene/3141
Set type: interacting protein
Association: protein-protein associations by co-occurrence of proteins in complexes recovered using IP-MS
Measurement: protein complex by immuno-precipitation followed by mass spectrometry

Genes (3):
DNAH5 MPO PPP2R2A
